Gene list: Desmosome
Species: Homo sapiens
Database: Harmonizome dataset COMPARTMENTS Curated Protein Localization Evidence Scores 2025
Description: A cell-cell junction in which: on the cytoplasmic surface of each interacting plasma membrane is a dense plaque composed of a mixture of intracellular anchor proteins; a bundle of keratin intermediate filaments is attached to the surface of each plaque; transmembrane adhesion proteins of the cadherin family bind to the plaques and interact through their extracellular domains to hold the adjacent membranes together by a Ca2+-dependent mechanism. (Gene Ontology, GO_0030057)
Link: http://amigo.geneontology.org/amigo/term/GO:0030057
Set type: cellular component
Association: protein-cellular component associations by integrating evidence from manual literature curation
Measurement: association by literature curation

Genes (23):
KLHL24, PKP4, PKP2, PKP1, DSG2, DSG1, CDSN, EVPL, DSPP, JAM3, JUP, KAZN, B4GALT1, PNN, POF1B, PKP3, PERP, CDH2, DSG4, DSG3, DSC3, VCL, RCAN1
